iModulon: BexR iModulon
Species: Pseudomonas aeruginosa PAO1
Database: iModulonDB, dataset precise411
Regulator: BexR
Function: Virulence factor AprA
Category: Miscellaneous Metabolism
Overlap with the known regulon: precision 35%, recall 100%
Method: independent component analysis of an RNA expression compendium
Expression variance explained: 0.28%

Member genes:
- PA0571: hypothetical protein [Function unknown]
- PA0572: hypothetical protein [Carbohydrate transport and metabolism]
- PA1202: hydrolase [Secondary metabolites biosynthesis, transport, and catabolism]
- PA1203: hypothetical protein [Post-translational modification, protein turnover,and chaperones]
- PA1204: NAD(P)H-dependent FMN reductase [Function unknown]
- PA1205: quercetin 2,3-dioxygenase [Function unknown]
- PA1206: hypothetical protein [Function unknown]
- kefB (PA1207): glutathione-regulated potassium-efflux system protein KefB [Inorganic ion transport and metabolism]
- PA1245: hypothetical protein
- aprE (PA1247): alkaline protease secretion protein AprE [Cell wall/membrane/envelope biogenesis]
- aprA (PA1249): alkaline metalloproteinase [Secondary metabolites biosynthesis, transport, and catabolism]
- gcd (PA2290): glucose dehydrogenase [Carbohydrate transport and metabolism]
- PA2428: hypothetical protein [Function unknown]
- PA2429: hypothetical protein
- PA2430: hypothetical protein [Defense mechanisms]
- PA2431: hypothetical protein [Function unknown]
- bexR (PA2432): bistable expression regulator BexR [Transcription]
- PA2433: hypothetical protein
- PA2696: transcriptional regulator [Transcription]
- PA2697: hypothetical protein [Function unknown]
- PA2698: hydrolase [Secondary metabolites biosynthesis, transport, and catabolism]
- PA2699: hypothetical protein [Function unknown]
- pagL (PA4661): lipid A 3-O-deacylase [Cell wall/membrane/envelope biogenesis]
